Organism: Saccharomyces cerevisiae S288C
Source: Gene Ontology annotations
Aspect: molecular function
Evidence codes: IDA direct assay; IEA electronic annotation

Genes annotated directly (4):
- GND1 (phosphogluconate dehydrogenase (decarboxylating) GND1): enables, IEA
- ZWF1 (glucose-6-phosphate dehydrogenase): enables, IEA
- YGL039W (carbonyl reductase (NADPH-dependent)): enables, IDA PMID:14574691; IDA PMID:16268655
- GND2 (phosphogluconate dehydrogenase (decarboxylating) GND2): enables, IEA

Further genes annotated to more specific terms (86):
- YJR096W (aldo-keto reductase superfamily protein)
- ARO1 (pentafunctional protein ARO1p)
- GPD1 (glycerol-3-phosphate dehydrogenase (NAD(+)) GPD1)
- GUT2 (glycerol-3-phosphate dehydrogenase)
- ADH5 (alcohol dehydrogenase ADH5)
- IDH1 (isocitrate dehydrogenase (NAD(+)) IDH1)
- ARA1 (D-arabinose 1-dehydrogenase (NAD(P)(+)) ARA1)
- ADH1 (alcohol dehydrogenase ADH1)
- AAD4 (putative aryl-alcohol dehydrogenase)
- YPR127W (pyridoxine 4-dehydrogenase)
- YGL185C (putative hydroxyacid dehydrogenase)
- SRL4 (Srl4p)
- ARI1 (carbonyl reductase (NADPH-dependent) ARI1)
- YPR1 (trifunctional aldehyde reductase/carbonyl reductase (NADPH)/glucose 1-dehydrogenase (NADP(+)) YPR1)
- YDR541C (carbonyl reductase (NADPH-dependent))
- BDH2 (putative dehydrogenase BDH2)
- GPD2 (glycerol-3-phosphate dehydrogenase (NAD(+)) GPD2)
- ERG26 (sterol-4-alpha-carboxylate 3-dehydrogenase (decarboxylating))
- MDH1 (malate dehydrogenase MDH1)
- HMG2 (hydroxymethylglutaryl-CoA reductase (NADPH) HMG2)
- SER3 (phosphoglycerate dehydrogenase SER3)
- ALO1 (D-arabinono-1,4-lactone oxidase)
- SER33 (phosphoglycerate dehydrogenase SER33)
- SOR1 (L-iditol 2-dehydrogenase SOR1)
- DLD3 (D-lactate dehydrogenase)
- YAR075W
- GRE3 (trifunctional aldehyde reductase/xylose reductase/glucose 1-dehydrogenase (NADP(+)))
- TSC10 (3-dehydrosphinganine reductase)
- HOM6 (homoserine dehydrogenase)
- AAD3 (putative aryl-alcohol dehydrogenase)
- CYB2 (L-lactate dehydrogenase (cytochrome))
- BDH1 ((R,R)-butanediol dehydrogenase)
- AAD15 (putative aryl-alcohol dehydrogenase)
- LEU2 (3-isopropylmalate dehydrogenase)
- RIB7 (2,5-diamino-6-(ribosylamino)-4(3H)-pyrimidinone 5'-phosphate reductase)
- ERG27 (3-keto-steroid reductase)
- IRC24 (sepiapterin reductase family protein IRC24)
- IDH2 (isocitrate dehydrogenase (NAD(+)) IDH2)
- TDA5 (Tda5p)
- ADH2 (alcohol dehydrogenase ADH2)
- ILV5 (ketol-acid reductoisomerase)
- GOR1 (glyoxylate reductase)
- IDP2 (isocitrate dehydrogenase (NADP(+)) IDP2)
- YIM1 (Yim1p)
- YDL114W (short-chain dehydrogenase/reductase)
- IMD4 (IMP dehydrogenase IMD4)
- FOX2 (bifunctional hydroxyacyl-CoA dehydrogenase/enoyl-CoA hydratase FOX2)
- NRE1 (sepiapterin reductase family protein)
- ADH6 (NADP-dependent alcohol dehydrogenase)
- OAR1 (3-oxoacyl-)
- CBS2 (Cbs2p)
- IFA38 (ketoreductase)
- FAS2 (trifunctional fatty acid synthase subunit FAS2)
- ARA2 (D-arabinose 1-dehydrogenase (NAD(P)(+)) ARA2)
- AYR1 (acylglycerone-phosphate reductase)
- ORA1 (oxidoreductase)
- MDH2 (malate dehydrogenase MDH2)
- HIS4 (trifunctional histidinol dehydrogenase/phosphoribosyl-AMP cyclohydrolase/phosphoribosyl-ATP diphosphatase)
- IMD1 (Nonfunctional protein with homology to IMP dehydrogenase; blocked reading frame, located close to the telomere; not expressed at detectable levels; YAR073W and YAR075W comprise a continuous reading frame in most strains of S. cerevisiae; YAR073W/YAR075W together have a paralog, IMD2, that arose from a segmental duplication)
- MDH3 (malate dehydrogenase MDH3)
- LYS12 (homoisocitrate dehydrogenase)
- HMG1 (hydroxymethylglutaryl-CoA reductase (NADPH) HMG1)
- MAE1 (malate dehydrogenase (oxaloacetate-decarboxylating))
- YPL088W (aldo-keto reductase superfamily protein)
- AAD14 (putative aryl-alcohol dehydrogenase)
- IMD2 (IMP dehydrogenase IMD2)
- PBR1 (putative oxidoreductase)
- ADH3 (alcohol dehydrogenase ADH3)
- GCY1 (glycerol 2-dehydrogenase (NADP(+)) GCY1)
- GRE2 (methylglyoxal reductase (NADPH-dependent) GRE2)
- ADH4 (alcohol dehydrogenase ADH4)
- IDP3 (isocitrate dehydrogenase (NADP(+)) IDP3)
- MAN2 (putative mannitol dehydrogenase)
- SOR2 (L-iditol 2-dehydrogenase SOR2)
- IMD3 (IMP dehydrogenase IMD3)
- DLD2 (D-lactate dehydrogenase)
- DSF1 (mannitol dehydrogenase DSF1)
- PAN5 (2-dehydropantoate 2-reductase PAN5)
- YPL113C (glyoxylate reductase)
- XYL2 (D-xylulose reductase XYL2)
- YDL124W (aldo-keto reductase superfamily protein)
- DLD1 (D-lactate dehydrogenase)
- IDP1 (isocitrate dehydrogenase (NADP(+)) IDP1)
- ADH7 (NADP-dependent alcohol dehydrogenase)
- SFA1 (bifunctional alcohol dehydrogenase/S-(hydroxymethyl)glutathione dehydrogenase)
- AAD10 (putative aryl-alcohol dehydrogenase)

GO term: oxidoreductase activity, acting on CH-OH group of donors
Catalysis of an oxidation-reduction (redox) reaction in which a CH-OH group act as a hydrogen or electron donor and reduces a hydrogen or electron acceptor.
Identifier: GO:0016614
Parent terms: is a oxidoreductase activity
Child terms with annotated genes: lactate dehydrogenase activity (4); malate dehydrogenase activity (4); oxidoreductase activity, acting on the CH-OH group of donors, NAD or NADP as acceptor (85); oxidoreductase activity, acting on the CH-OH group of donors, cytochrome as acceptor (4); oxidoreductase activity, acting on the CH-OH group of donors, oxygen as acceptor (1); oxidoreductase activity, acting on the CH-OH group of donors, quinone or similar compound as acceptor (1); hexitol dehydrogenase activity (5); (2R)-oxo-acid reductase activity (3); ketoreductase activity (1); (R)-2-hydroxyglutarate dehydrogenase activity (4)
